# Glycoprotein hormone receptors

Organism: Homo sapiens
Source: HGNC gene groups

References: PMID:8747461.

Members (3):
- FSHR (follicle stimulating hormone receptor)
- LHCGR (luteinizing hormone/choriogonadotropin receptor)
- TSHR (thyroid stimulating hormone receptor)

Identifier: HGNC group 199
Parent terms: subgroup of G protein-coupled receptors, Class A rhodopsin-like
